Organism: Homo sapiens
Source: miEAA, GO Annotations indirect mature

microRNAs (68):
hsa-miR-1233-3p hsa-miR-1275 hsa-miR-1287-5p hsa-miR-1292-5p hsa-miR-151a-5p hsa-miR-151b hsa-miR-15a-5p hsa-miR-186-3p hsa-miR-193b-3p hsa-miR-20a-5p hsa-miR-222-3p hsa-miR-2278 hsa-miR-2467-3p hsa-miR-26b-5p hsa-miR-298 hsa-miR-30c-5p hsa-miR-3131 hsa-miR-3135b hsa-miR-328-3p hsa-miR-328-5p hsa-miR-34a-5p hsa-miR-3605-5p hsa-miR-4271 hsa-miR-4278 hsa-miR-4426
hsa-miR-4447 hsa-miR-4468 hsa-miR-4471 hsa-miR-4472 hsa-miR-4525 hsa-miR-4647 hsa-miR-4651 hsa-miR-4662b hsa-miR-4665-5p hsa-miR-4687-5p hsa-miR-4723-5p hsa-miR-4725-3p hsa-miR-5010-5p hsa-miR-505-5p hsa-miR-541-3p hsa-miR-5698 hsa-miR-6077 hsa-miR-608 hsa-miR-611 hsa-miR-625-5p hsa-miR-6501-3p hsa-miR-654-5p hsa-miR-6756-5p hsa-miR-6766-5p hsa-miR-6769a-5p
hsa-miR-6769b-5p hsa-miR-6780b-5p hsa-miR-6782-5p hsa-miR-6789-5p hsa-miR-6795-5p hsa-miR-6803-5p hsa-miR-6824-5p hsa-miR-6828-5p hsa-miR-6847-5p hsa-miR-6870-5p hsa-miR-6885-5p hsa-miR-6887-5p hsa-miR-7109-5p hsa-miR-7111-5p hsa-miR-744-5p hsa-miR-8059 hsa-miR-8485 hsa-miR-92a-2-5p

microRNA set: Rab GDP-dissociation inhibitor activity (GO:0005093)
